microRNA set: GO0006265 dna topological change
Species: Mus musculus
Database: miEAA, miRWalk GO mature

microRNAs (3):
mmu-miR-136-5p, mmu-miR-223-3p, mmu-miR-425-5p
